Gene list: ZBTB44 human tf ARCHS4 coexpression
Species: Homo sapiens
Database: Enrichr library ARCHS4 TFs Coexp
Set type: genes whose expression correlates most with the named gene across public RNA-seq samples
Resource: http://amp.pharm.mssm.edu/archs4

Genes (299):
AASS, ABCE1, ABHD12B, AC096949.1, ADAMTS19, AEBP2, AGL, AMD1, AMPD1, ANAPC4, ANKRD18CP, ANOS1, ANP32E, AP000350.6, APELA, AQR, ARFGEF1, ARID1B, ART3, ASB11, ASB14, ATM, ATP11C, B4GALT6, BAG4,
BARD1, BCAT1, BCLAF1, BEND3, BIRC6, BLTP1, BNIP3P17, BRCA2, BRWD1, C18orf54, C6orf62, CA3, CACNA1S, CASQ1, CBFB, CCDC150, CCDC169, CCNC, CCNJP2, CDC7, CDCA7L, CEBPZ, CELF2, CENPE, CEP350,
CMYA5, CNMD, CNOT6L, CRIPTO, CRIPTO3, CSE1L, CSNK1A1, CSNK2A2, DCLRE1C, DCP2, DCUN1D1, DNAJA2, DNMT3A, DNMT3B, DORIP1, DPPA4, DTD2, DYRK1A, EIF2S3, EIF3E, EIF4B, EIF4E, ELK4, ENAH, EPHA1,
EPS15, ESCO1, ETNK1, FBXO40, FHIP1A, FMR1, FOXN3, FOXO1, FSD2, G3BP1, GAN, GCNT2, GDAP2, GLB1L3, GNAQ, GOLGA8J, GPBP1, GTF2E1, HAPSTR1, HAUS6, HELLS, HELZ, HERC1, HHLA1, ICE2,
INO80D, INTS6, IREB2, JADE1, JMJD1C, JPH1, KBTBD12, KCNA7, KLHL31, KLHL41, L1TD1, LARP4, LMOD2, LNPEP, LONRF1, LRRC2, LRRC30, LRRC39, LSM12, LYPLA1, MAK16, MAP3K1, MDM4, MGA, MIER1,
MIS18BP1, MORF4L1, MRPL42, MSH2, MSH6, MSS51, MTA3, MTND1P32, MTPAP, MTREX, MYB, MYBPC1, MYF6, MYO18B, MYOT, MYOZ1, MYPN, MYSM1, N4BP2L2, NAA15, NAA25, NAA50, NANOG, NAP1L1, NASP,
NEB, NEPNP, NKTR, NLGN4X, NPAT, NPM1, NR6A1, NRAP, NT5C1A, NUFIP2, NUP43, NUP54, NXPE3, OBSCN, OGT, OTUD4, PAIP2B, PAN3, PATJ, PAWR, PCDH11X, PCMTD1, PCMTD2, PDE7A, PDLIM3,
PHACTR2, PHC1, PHC3, PHF3, PHIP, PIAS2, PIKFYVE, POLI, POLR3G, POU2F1, PPAT, PPM1A, PPM1B, PPP1CB, PPP1R3A, PPP3CB, PPP6R3, PRKAA2, PRKCQ, PRKG1, PSIP1, PSMD12, PSME4, PTAR1, PTBP2,
PTEN, PTPN4, PURA, PUS7, PYGM, QSER1, RALGAPA2, RANBP2, RBM26, RBM27, RICTOR, RIF1, RMDN1, RP11-240B13.2, RP11-766F14.2, RPL35AP26, RPL3L, RRP15, SALL4, SCAF11, SCAF8, SESN1, SET, SF3B1, SHLD2,
SINHCAF, SKIL, SLC16A1, SLC39A10, SLC7A3, SLMAP, SMAD4, SMC3, SMG1, SNRPN, SOS2, SRSF10, SRSF3, SRSF6, STRN3, STT3B, SUZ12, TAB2, TASOR, TBL1XR1, THRAP3, TLK1, TMEM131, TMEM170A, TMEM41B,
TMTC3, TPP2, TRDN, TRIM59, TRIM71, TSPYL1, TTC39C, TTK, TTN, TUBGCP5, TXLNB, UBE2G1, UBE2Q2P1, UBE2W, UGP2, USF3, USO1, USP13, USP24, USP25, USP28, USP34, USP37, USP44, VASH2,
VPS13A, VPS13C, VRTN, VSIG10, WEE1, WWP1, XIRP2, XPO4, ZFAND6, ZFP42, ZFX, ZIC2, ZMYM4, ZNF106, ZNF121, ZNF207, ZNF277, ZNF43, ZNF483, ZNF518A, ZNF587B, ZNF649, ZNF732, ZYG11B
